Organism: Homo sapiens
Source: Enrichr library Rare Diseases GeneRIF ARCHS4 Predictions
Set type: genes associated with a disease
Resource: https://www.ncbi.nlm.nih.gov/gene/about-generif

Genes (200):
ABCD1, ACSL1, ACSM5, ADA2, ADGRE2, ADORA2A, AFM, AGXT, AMPD3, ANXA11, AP5B1, APOC1, APOC4-APOC2, AQP9, ARAP1, ARG1, ARHGAP31, ARHGEF10L, ARHGEF11, ARSA, BCL3, C1QA, C1QC, C1RL, C2,
C5AR1, C8A, C8B, CCR1, CCR5, CCRL2, CD14, CD163, CD4, CD40, CD68, CEBPB, CFB, CHMP4B, CREG1, CSF1R, CTDSP1, CTSB, CTSD, CTSH, CTSS, CTSZ, CXCL16, CYBA, CYP27A1,
CYP2C9, CYTH4, DHX58, EFHD2, EHBP1L1, EHD1, ELF4, ELL, EMILIN2, F9, FCER1G, FCGRT, FLVCR2, FOSL2, FTL, FURIN, GAA, GAK, GBP2, GM2A, GNAI2, GPR84, GRAMD1A, GRINA, GRN,
H6PD, HCK, HELZ2, HLA-A, HLA-B, ICAM1, IER3, IFI30, IFNGR2, IL10RA, IL13RA1, IL4R, IL6R, IRAK2, IRF5, ITGAX, ITIH1, ITIH4, KNG1, LAMP1, LAPTM5, LGALS9, LILRB1, LILRB2, LILRB3,
LILRB4, LILRB5, LITAF, LRG1, LRP10, LYN, MAN2B1, MAPKAPK2, MAT1A, METRNL, MGAT1, MMP19, MOB3C, MSC, MVP, MYO9B, NCF2, NFKB1, NFKB2, NFKBIE, NINJ1, NOD2, NPL, NUCB1, OGFR,
ORM1, ORM2, OSCAR, PAH, PARP10, PFKFB3, PIK3AP1, PIK3R5, PILRA, PIM3, PLAUR, PLEKHM2, PLEKHO1, PLEKHO2, PLG, PPP1R18, PRKCD, PSAP, RAB20, RAB7B, RAPGEF1, RELB, RNF19B, RP5-966M1.6, RXRA,
SBNO2, SDS, SECTM1, SIGLEC1, SIGLEC9, SIRPA, SLAMF7, SLC15A3, SLC22A1, SLC2A2, SLC2A6, SLC43A2, SLCO2B1, SOCS3, SPHK1, SPI1, SPSB1, SQOR, SRC, STAB1, STAT6, STK40, STX11, STXBP2, SUSD6,
TAP1, TBC1D2B, TCIRG1, TEP1, TGFB1, TGOLN2, THEMIS2, TICAM1, TMBIM1, TMEM127, TNFAIP2, TNFRSF14, TNFRSF1A, TNFRSF1B, TNIP1, TOM1, TPP1, TRAF1, TRIM25, TYMP, TYROBP, UNC93B1, VASP, WDR81, ZC3H12A

Gene set: Ramon Syndrome
